Organism: Rattus norvegicus
Source: NCI-Nature Pathway Interaction Database, Enrichment Map gene sets
Note: members projected from human orthologs

Genes (53):
Akt1 Arhgef1 Arr3 Arrb2 Blk Dnm1 Egf Egfr Fgr Fyn Gna11 Gna12 Gna13 Gna14 Gna15 Gnai2 Gnaq Gnb1 Gnb5 Grk2 Grk3 Hck Icam1 Lck Lyn
Mapk11 Mapk14 Nherf1 Nos3 Pik3cg Pik3r6 Plcb2 Prkaca Prkca Prkcb Prkcd Prkce Prkcg Prkch Prkcq Prkcz Ptgdr Ptgir Rab11a Rac1 Rhoa Sele Src Syk Tbxa2r
Tgm2 Vcam1 Yes1

Pathway: Thromboxane A2 receptor signaling
